Organism: Danio rerio
Source: Alliance of Genome Resources disease annotations
Evidence codes: IEA electronic annotation

Associated genes (2):
- cnnm2a (cyclin and CBS domain divalent metal cation transport mediator 2a): implicated via orthology, IEA based on CNNM2 (Hsa)
- cnnm2b (cyclin and CBS domain divalent metal cation transport mediator 2b): implicated via orthology, IEA based on CNNM2 (Hsa)

Disease: renal hypomagnesemia 6
A hypomagnesemia characterized by autosomal dominant inheritance of severely lowered serum magnesium levels without other electrolyte disturbances or abnormalities in urinary magnesium excretion that has material basis in heterozygous mutation in the CNNM2 gene on chromosome 10q24.
Identifier: DOID:0060884
Synonyms: HOMG6
Parent terms: is a primary hypomagnesemia; is a renal tubular transport disease
